GYG2
Homo sapiens, miEAA, miRTarBase mature

microRNAs (9):
- hsa-miR-2355-5p
- hsa-miR-24-3p
- hsa-miR-4267
- hsa-miR-4772-3p
- hsa-miR-5001-3p
- hsa-miR-6778-3p
- hsa-miR-6791-3p
- hsa-miR-6829-3p
- hsa-miR-6836-3p
